# TLK2

Organism: Homo sapiens
Source: Harmonizome dataset Kinase Library Serine Threonine Kinome Atlas
Set type: kinase
Association: substrate-kinase associations from high-thorughput phosphoproteomics data
Measurement: protein phosphorylation by PSPA

tousled-like kinase 2. This gene encodes a nuclear serine/threonine kinase that was first identified in Arabidopsis. The encoded protein is thought to function in the regulation of chromatin assembly in the S phase of the cell cycle by regulating the levels of a histone H3/H4 chaperone. This protein is associated with double-strand break repair of DNA damage caused by radiation. Pseudogenes of this gene are present on chromosomes 10 and 17. Alternate splicing results in multiple transcript variants. [provided by RefSeq, Sep 2013] (NCBI Entrez Gene Database, 11011)

Genes (100):
- PRDM16 (PR/SET domain 16)
- TUT1 (terminal uridylyl transferase 1, U6 snRNA-specific)
- C11orf58 (chromosome 11 open reading frame 58)
- MBLAC1 (metallo-beta-lactamase domain containing 1)
- PALM2AKAP2 (PALM2 and AKAP2 fusion)
- CYTIP (cytohesin 1 interacting protein)
- IKBKB (inhibitor of nuclear factor kappa B kinase subunit beta)
- NAB1 (NGFI-A binding protein 1)
- AKAP12 (A-kinase anchoring protein 12)
- SMARCAD1 (SNF2 related chromatin remodeling ATPase with DExD box 1)
- MIER3 (MIER family member 3)
- NCF1 (neutrophil cytosolic factor 1)
- PPP1R1B (protein phosphatase 1 regulatory inhibitor subunit 1B)
- TRAFD1 (TRAF-type zinc finger domain containing 1)
- BRCA1 (BRCA1 DNA repair associated)
- SMC1A (structural maintenance of chromosomes 1A)
- TJP1 (tight junction protein 1)
- TACC1 (transforming acidic coiled-coil containing protein 1)
- ZNF185 (zinc finger protein 185 with LIM domain)
- VRK1 (VRK serine/threonine kinase 1)
- CCT3 (chaperonin containing TCP1 subunit 3)
- BCL7C (BAF chromatin remodeling complex subunit BCL7C)
- KMT2C (lysine methyltransferase 2C)
- ARHGAP30 (Rho GTPase activating protein 30)
- SIX5 (SIX homeobox 5)
- KDM3B (lysine demethylase 3B)
- HSP90AA1 (heat shock protein 90 alpha family class A member 1)
- HSPA4 (heat shock protein family A (Hsp70) member 4)
- HNRNPDL (heterogeneous nuclear ribonucleoprotein D like)
- SHROOM1 (shroom family member 1)
- SF3B1 (splicing factor 3b subunit 1)
- CWF19L2 (CWF19 like cell cycle control factor 2)
- AHNAK2 (AHNAK nucleoprotein 2)
- HOXC11 (homeobox C11)
- PHF14 (PHD finger protein 14)
- PHF10 (PHD finger protein 10)
- MAGI3 (membrane associated guanylate kinase, WW and PDZ domain containing 3)
- AATF (apoptosis antagonizing transcription factor)
- ARHGAP18 (Rho GTPase activating protein 18)
- DPF2 (double PHD fingers 2)
- E2F8 (E2F transcription factor 8)
- MIER2 (MIER family member 2)
- TFPT (TCF3 fusion partner)
- MLPH (melanophilin)
- VIM (vimentin)
- ZBTB10 (zinc finger and BTB domain containing 10)
- POLR2M (RNA polymerase II subunit M)
- UBXN7 (UBX domain protein 7)
- CNOT3 (CCR4-NOT transcription complex subunit 3)
- MDC1 (mediator of DNA damage checkpoint 1)
- MAP1A (microtubule associated protein 1A)
- HNRNPD (heterogeneous nuclear ribonucleoprotein D)
- POLR3E (RNA polymerase III subunit E)
- PDXDC1 (pyridoxal dependent decarboxylase domain containing 1)
- GCOM1 (GCOM1, MYZAP-POLR2M combined locus)
- CNOT12 (CCR4-NOT transcription complex subunit 12)
- TP53BP1 (tumor protein p53 binding protein 1)
- MYBBP1A (MYB binding protein 1a)
- SAP30BP (SAP30 binding protein)
- ADNP (activity dependent neuroprotector homeobox)
- BRD7 (bromodomain containing 7)
- PAGE1 (PAGE family member 1)
- LIMCH1 (LIM and calponin homology domains 1)
- PRAG1 (PEAK1 related, kinase-activating pseudokinase 1)
- MAP1B (microtubule associated protein 1B)
- PCNT (pericentrin)
- DCAF1 (DDB1 and CUL4 associated factor 1)
- XRCC1 (X-ray repair cross complementing 1)
- ADIPOR1 (adiponectin receptor 1)
- EIF4EBP1 (eukaryotic translation initiation factor 4E binding protein 1)
- PGR (progesterone receptor)
- USP15 (ubiquitin specific peptidase 15)
- CDCA2 (cell division cycle associated 2)
- FBXO42 (F-box protein 42)
- CUX1 (cut like homeobox 1)
- RPA2 (replication protein A2)
- MED1 (mediator complex subunit 1)
- TRAF7 (TNF receptor associated factor 7)
- EIF2S2 (eukaryotic translation initiation factor 2 subunit beta)
- TOP2A (DNA topoisomerase II alpha)
- DCLRE1A (DNA cross-link repair 1A)
- INTS1 (integrator complex subunit 1)
- MINK1 (misshapen like kinase 1)
- RETREG3 (reticulophagy regulator family member 3)
- BEGAIN (brain enriched guanylate kinase associated)
- XPA (XPA, DNA damage recognition and repair factor)
- GIT1 (GIT ArfGAP 1)
- CDC20 (cell division cycle 20)
- RALY (RALY heterogeneous nuclear ribonucleoprotein)
- NEK7 (NIMA related kinase 7)
- NEK2 (NIMA related kinase 2)
- WDHD1 (WD repeat and HMG-box DNA binding protein 1)
- ARFGEF3 (ARFGEF family member 3)
- BAG3 (BAG cochaperone 3)
- BAG6 (BAG cochaperone 6)
- LPXN (leupaxin)
- DLG5 (discs large MAGUK scaffold protein 5)
- CTNND1 (catenin delta 1)
- UBR4 (ubiquitin protein ligase E3 component n-recognin 4)
- NEMF (nuclear export mediator factor)
